Organism: Homo sapiens
Source: Enrichr library Azimuth 2023
Set type: marker genes of a cell type
Resource: https://azimuth.hubmapconsortium.org/

Genes (9):
BTG1, CD79A, CD79B, CXCR4, IGHD, IL4R, MS4A1, TCL1A, YBX3

Gene list: PBMC-L2-Naive B Cell
